# cellular response to glucose starvation

Organism: Danio rerio
Source: Gene Ontology annotations
Aspect: biological process
Evidence codes: IBA biological aspect of ancestor; IEA electronic annotation; ISS sequence or structural similarity

Any process that results in a change in state or activity of a cell (in terms of movement, secretion, enzyme production, gene expression, etc.) as a result of deprivation of glucose.

Genes annotated directly (3):
- asns (asparagine synthetase): involved in, IEA
- cpeb4a (cytoplasmic polyadenylation element binding protein 4a): involved in, ISS
- kics2 (KICSTOR subunit 2): involved in, ISS

Genes annotated directly: involved in, IBA (7):
- prkag3b (protein kinase, AMP-activated, gamma 3b non-catalytic subunit)
- nuak2 (NUAK family, SNF1-like kinase, 2)
- prkaa1 (protein kinase, AMP-activated, alpha 1 catalytic subunit)
- si:ch211-250g4.3 (si:ch211-250g4.3)
- prkag2a (protein kinase, AMP-activated, gamma 2 non-catalytic subunit a)
- prkag2b (protein kinase, AMP-activated, gamma 2 non-catalytic subunit b)
- prkaa2 (protein kinase, AMP-activated, alpha 2 catalytic subunit)

Identifier: GO:0042149
Parent terms: is a cellular response to starvation
